Organism: Homo sapiens
Source: Human Phenotype Ontology gene annotations

Genes with this phenotype in their diseases (4):
- MUC1 (mucin 1, cell surface associated): tubulointerstitial kidney disease, autosomal dominant, 2 (OMIM:174000)
- TMEM67 (transmembrane protein 67): nephronophthisis 11 (OMIM:613550)
- NPHP1 (nephrocystin 1): nephronophthisis 1 (OMIM:256100)
- XPNPEP3 (X-prolyl aminopeptidase 3): nephronophthisis-like nephropathy 1 (OMIM:613159, 1/1)

Phenotype: Tubular basement membrane disintegration
DIsruption and breaking up of the basement membrane of the tubules of the kidney.
Identifier: HP:0005583
Synonyms: Disintegration of the tubular basement membrane
Parent terms: is a Abnormal tubular basement membrane morphology
